# hereditary spastic paraplegia 79B

Organism: Drosophila melanogaster
Source: Alliance of Genome Resources disease annotations
Evidence codes: IEA electronic annotation

A hereditary spastic paraplegia characterized by onset of spastic paraplegia and optic atrophy in the first decade of life that has material basis in homozygous or compound heterozygous mutation in the UCHL1 gene on chromosome 4p13.

Associated genes (1):
- Uch (Ubiquitin carboxy-terminal hydrolase): implicated via orthology, IEA based on UCHL1 (Hsa)

Identifier: DOID:0112344
Synonyms: autosomal recessive spastic paraplegia 79B; early-onset progressive neurodegeneration-blindness-ataxia-spasticity syndrome; NDGOA; neurodegeneration with optic atrophy, childhood-onset; SPG79B
Parent terms: is a autosomal recessive disease; is a hereditary spastic paraplegia
